MP:0001759 increased urine glucose level
Mus musculus, Enrichr library MGI Mammalian Phenotype 2017

Set type: genes associated with a phenotype

Genes (19):
- a (nonagouti)
- Aqp7 (aquaporin 7)
- Clcn5 (chloride channel, voltage-sensitive 5)
- Crh (corticotropin releasing hormone)
- Dnajc3 (DnaJ heat shock protein family (Hsp40) member C3)
- Gdf15 (growth differentiation factor 15)
- Hnf1a (HNF1 homeobox A)
- INS
- Insr (insulin receptor)
- Mafa (MAF bZIP transcription factor A)
- Lep (leptin)
- Lepr (leptin receptor)
- Maf (MAF bZIP transcription factor)
- Gck (glucokinase)
- Neurog3 (neurogenin 3)
- Sim1 (single-minded family bHLH transcription factor 1)
- Slc16a10 (solute carrier family 16 (monocarboxylic acid transporters), member 10)
- Slc5a1 (solute carrier family 5 (sodium/glucose cotransporter), member 1)
- Slc5a2 (solute carrier family 5 (sodium/glucose cotransporter), member 2)
